Transcription factor: Foxa1 (forkhead box A1) (part 2 of 3)
Species: Mus musculus
Database: TFLink, small- and large-scale evidence

Targets, continued:
Usp48, Eef1g, Dnai4, Pfdn5, Zfp408, Ppig, Vsig1, Slc13a5, Gfod1, Mtmr6, BC024978, Slc26a5, Scnn1a, Timm44, Abcf1, Gtf2h1, Zfp1006, Ppan, Wtap, Sipa1l3, Mob1a, Serpine3, Frs2, Cubn, Lats2,
Prpf38a, Sumo1, Gnat2, 2210016L21Rik, Btrc, Chst12, Pmp22, Bmf, Ccdc18, Pnpla7, Ttll5, Igf1r, Slc25a45, Rab30, Lbhd1, Fus, Pus10, Slc38a3, Samd1, Prkch, Cep20, Ddx4, Ptgs1, Phactr4, Hc,
Copz1, Tmco1, Hspa5, Pigo, Prpsap1, Agk, Tubb2b, Abtb3, Mcm7, Cep68, Kcne2, Fbxo22, Entpd5, Lmbr1, Chchd2, Ints7, Upf2, Marf1, Rps10, Cep128, Cpsf4, Psmc4, Dguok, Cdk2ap1, Gtf2h3,
Rpp38, Ppbp, Hacd2, Zfp90, Asb8, Cbs, Emd, Cmc1, Hebp1, Endod1, Higd2a, Exoc7, Pdlim2, Rnf138, Pgrmc2, Tnfrsf13b, Foxa1, Fam222b, Mtm1, Pdcl3, Ehd1, Nutm1, Nfe2l2, Ccnb2, H2ac8,
Setbp1, Slc17a3, Cd109, Baz1b, Pon3, Selenoh, Eno4, Tyms, Poc5, Zfp512b, Lypla2, Dnah9, Ptpa, Hook3, Cebpzos, Opa1, Mpc2, Rps23, Actr6, Gprc5c, Dtnb, Mcm6, Ubtd1, Scn8a, Bysl,
Gm5447, Tead3, Rps28, Il34, Naa20, Agpat1, Mrpl11, Ubxn1, Iars1, Dennd11, Nbas, Rbpjl, Piezo1, Fga, Ropn1l, Med25, Bscl2, Napg, Vps9d1, Prrc2b, Amn1, Zbtb33, Mfn1, Vma22, Prrc1,
Ankrd35, Col7a1, Dcaf6, B9d2, Cpap, Slc35d1, Paip1, Dmac2l, Slc35b2, Kdm5c, Dmap1, Anapc15, Aldh4a1, Afp, Sbsn, Lgals4, Pde7a, Gm10203, Ufd1, Ihh, Blzf1, Ghitm, Fam168a, Fbxw2, Thap7,
Cyp2d34, Ankrd23, Ppp1r12c, Pet117, Abr, Cryz, Ski, Arpc5, Ndel1, Opa3, Zfand4, Myo9b, Isca1, Matn3, Kcnk2, Csnk1g3, Usp4, Mep1a, Mrpl55, Kdm8, Ndufaf6, Tigar, Nfs1, Cnot3, Retnla,
Cdkn2aip, Spg11, Mprip, Cables2, Spink4, Nudt13, Nfkbib, Zbtb18, Mdp1, Bckdha, Mapk6, Or8g53, Ca2, Mup6, Arl13b, Prr18, Zfp112, Recql4, Zrsr2-ps1, Abcf2, Hhat, Zfp236, Bag6, Tex261, Usp30,
C2cd4b, Tmc5, Ska3, Ccm2, Ints11, Cln5, Or8b46, Arpc2, Tmie, Tgif1, Carmil1, Tbc1d7, Bco2, St3gal3, U2af2, Plekhd1, Zbtb16, Trim26, Klhl11, Kif15, Ehbp1, Angel1, Mtrex, Slc34a2, Jmy,
Krtap4-16, Btbd6, Psmb6, Nod1, Coro1c, Relt, Arrdc2, Ctse, Kpnb1, Gm10549, Gnl3, Tmem161a, Ctsc, Arhgef18, Serpina6, Slc25a25, Rab1a, Dkc1, Smim29, Gpsm2, Zfp7, Cyp2c50, Tagap1, Cmtr2, Arv1,
Maskbp3, Mettl26, Ralbp1, Palmd, Muc1, F8a, Xdh, Irgm1, Ciao2b, Med20, Brf1, Cfap20, Ing5, Adipor1, Larp4, Nde1, Il13ra2, Romo1, Timeless, Colec10, Bckdhb, Dnajb14, Eef2, Cib1, Coxfa4l3,
Atoh8, Mindy2, Sh2d5, Maml1, Bloc1s5, Zw10, Baiap2l2, Skap2, Slc25a5, Cdadc1, Luc7l3, Kifc1, Nat8f2, Ftcd, Sgta, Nrm, Cirbp, Cops8, Mpeg1, Derl2, Cfi, Rangap1, Fam53a, Fgf7, Osbpl9,
Sco1, Csrp3, Trit1, Dnaaf1, Lfng, Fam229b, Or2l5, Slc44a3, Cat, Mmab, Msrb3, Pou3f1, Ttbk2, Cenpt, Ier5, Paqr4, Abraxas2, Gins2, Gtf3c2, Prrx1, Cdca3, Mphosph10, Cul1, Usp35, Msx3,
Oaz2, Alcam, Slc6a12, Ndufaf8, Gjb1, Iqgap2, Tob2, Trbv31, Trpc4ap, Cox11, Itih2, Hoxd8, BC049762, Rab40b, Pdha1, Cntd1, Rbm26, Tmem95, Ddx39a, H2bc18, Ube2g2, Rpl17, Nol8, Sugt1, Cltb,
Pals2, Tysnd1, Slc25a23, Ajuba, Uqcc5, Spcs1, Nsl1, Podn, Stk36, Ipo13, Snrk, Nemp1, Pkd1, Acss2, Cldn34c1, Eri3, Hmgb2, Ippk, Rab3gap1, Gal3st2, Mtus1, Unc50, Atg14, Galnt3, Klrg2,
Arf4, Rps11, Tmem242, Eloc, Dapk3, Spryd4, Nkapl, Stx17, Arhgap27, Nme7, Fam135a, Rpl13, Slc4a5, Tnks, Max, Mcl1, Crbn, Cct5, Blvrb, Mtrf1l, Ndfip1, Msi2, Ogdh, Ino80c, Dusp5,
Atn1, Nos1ap, Lrrc27, Ltbr, Rps6ka3, Bud31, Prss36, Selenbp1, Pbdc1, Gm9958, Sf3b1, Ppih, Rbm34, Psmd11, Tpm4, Pacsin2, Clec18a, Atp5pb, Clk1, Gm10190, Clta, Tpgs2, Brpf1, Vars2, Krt23,
Rabgef1, Leng1, Thoc7, Psmd4, Tpcn1, Myo15b, Cobl, Kdm4c, Garin5a, Mmp27, Zfp868, Pkp2, Pogz, Pbrm1, Bicdl1, Mettl18, Zfp61, Cers3, Pkhd1, Pstpip1, Zfp128, Usp47, Chka, Clec3b, Fignl1,
Otulin, Rhbdl2, Abca2, Spdye4c, Pepd, Carinh, Il36b, Nrip1, Slk, Atg9a, Rps12, Trappc2b, Rps19, Sass6, Eif4a2, Clcf1, Ccr9, Prpf3, Shroom2, Lztr1, Epb41l4a, Micos13, Rps6kc1, Hnf1b, Golm2,
Tmt1a, Phf19, Nmnat3, Fxyd1, Boll, Maea, Hsp90aa1, Phlda1, Rnf43, Rpn1, Mdh2, Mycbp2, Smad5, Mrps18b, Dsc1, Tbc1d32, Nadk, Sp9, Prodh2, Pla2g4f, Zc3h15, Bcl2l1, Gna14, Gng5, Slc35g2,
Dcaf8, Mrpl1, Klhl18, Raver1, Nvl, Pcdhga4, Syce2, Or10d5j, Ugt1a8, B4galnt1, Fh1, Trappc11, Aldh3b2, Mycn, Uggt2, Yrdc, Rmnd5a, Slc27a5, Nr1h3, Themis3, Col2a1, Fam216b, Rb1, Wars1, Etl4,
Nptx2, Vps4a, Plekhm2, Cutc, Fam216a, Fgf3, Dnajc18, Cradd, Lars2, Nol4l, Arsa, Dock11, Tmc7, Smarca5, Trappc2l, Calml3, Dlg5, Mon1a, Sun2, Slc7a15, Akr1b10, Ctps2, Hagh, Esf1, Ctsf,
Efl1, Wfikkn1, Snx29, Ranbp3l, Rnf115, B4galt7, Urb2, Ptpn6, Ssb, Hs3st1, Snrpa, Ugdh, Hid1, Ssc4d, Nhej1, C1galt1, Plagl2, Snx19, Pigm, Nme3, Ift25, Cck, Atp5po, Ptbp1, Fnbp4,
Naprt, Nop53, Ebpl, Phka2, Parl, Il6ra, Meis3, Rfc3, Gak, Agrn, Lypla1, Depp1, Atox1, Utp15, Pcolce2, Ap1ar, Slc67a1, Smg8, Fam161a, Cltc, Aldh6a1, Ofd1, Siral2, Sh3bp4, Mnd1,
Ssna1, Gpatch2, Chd3, Prnp, Chaf1b, Dtx3, Klf16, Saa4, Sfxn4, Gm5475, Cdk5rap1, Lrrc40, Fzd1, Kpna1, Dst, Myrip, Cfap97, Duox2, Apoh, Traf1, Tmem89, Adpgk, Cenpm, Lman2l, Nop9,
Ddi2, Ank3, Celsr1, Hao1, Ddah1, Strap, Rps24, Lsm8, Trim44, Cluh, Tmbim6, Capzb, Zfp696, Slamf7, Krr1, Dot1l, Lipe, Topbp1, Lancl1, Tapbp, Bola1, Sowahc, Sfr1, Crtc2, Pgm2l1,
2010109A12Rik, Ehd4, Mkx, Amdhd2, Cycs, Arl8b, Bag1, Cdc42ep5, Ppme1, Lipc, Coa6, Arf3, Lin54, Dcaf10, Rce1, Trim25, Pdgfc, Prkg2, Kif13b, Plekhb2, Gm1123, Khk, Chkb, Oas1h, Depdc1a,
Slc9a1, Rbm27, 6820408C15Rik, Mrpl45, Rdh14, Zfp953, Tmf1, Adam32, Dvl3, Pax2, Xpo5, Cenpb, Paqr7, Oxsm, Slco2b1, Zfr2, Tiam2, Ly6g6c, Sema4a, Plpp5, Zkscan17, Rhot1, Ms4a10, Mroh8, Mapkapk3,
Zcchc14, Smim33, Cmtm6, Foxn2, Krt86, Bloc1s4, Sepsecs, Snrpd2, Crip1, Dennd4b, Sars2, Slc2a6, Cer1, Rbm17, Bdh2, Trim16, Anp32a, Sel1l, Zc3h7a, Prdx5, Rufy4, Becn1, Arf2, 4930522L14Rik, Mrpl48,
Rnf215, Vezt, Lyrm2, Fut1, Hopx, Lims2, Cpne1, Mfsd1, Gpi1, Trrap, Nucb1, S1pr4, Csrp2, Sgsm1, Pkib, Yipf1, Pptc7, Ywhah, Tent5b, Ffar4, Dtx2, Lyrm7, Abo, Hnrnpab, Klhl17,
Mb21d2, Apobec2, Thoc1, Zfp820, Repin1, Eif4h, Myd88, Guca1b, Cdk9, Prh1, Cdk12, Rtkn, Gaa, Ppt1, Cnpy2, Gprasp1, Tmem9, Slx9, Snapc2, Efna1, Zfyve28, Pten, Cyp2j6, Psmb5, Asb4,
Ikzf5, Timmdc1, Xndc1, Zdhhc4, Abcb4, Bmp2k, Cblc, Odf2l, Trim38, Fam114a1, Dmd, Sdhaf4, Phldb1, Smad1, Tspyl4, Il17ra, Tbc1d8b, Gtf2h5, Fut10, Kctd5, Snx24, Tbc1d24, Rpf2, Tmcc3, Slc22a5,
Unc119b, Ric8a, B3gnt3, Styk1, Dcbld1, Hdac5, Pcsk6, Mtnd5, Man1b1, Ppfia3, Cd59a, Brd1, Trim47, Tshz2, Socs3, Lhpp, Uqcrc2, Dazap2, Rufy1, Fcgr3, Slc35e4, Eaf2, Ttr, Atf7ip, Cables1,
Ids, Lpcat3, Ccdc71l, Actr3b, Nr4a3, Ubr2, Arid5b, Dnajb9, Cops3, Supt16, Cadps2, Hsd3b7, Arl1, Tff1, Cd164, Irak1, Ndufv2, Zbtb8a, Vil1, Pofut1, Pax6, Six5, Usp46, Trmt2a, Edc4,
Cast, Cenps, Fbxw7, Hspa8, Paxx, Zmiz2, Kctd3, Fbxw4, Tmem156, Fbxo40, Gm26596, Kif5c, Phxr2, Trip4, Ndufs4, Dpy19l3, Tff2, Sfi1, Rpl5, Ube2z, Acot1, Med26, Gm8369, Ank1, Mrpl53,
Exosc3, Smarca4, Hipk1, Ica1, Dpep2, Zpbp, Acox2, Tanc2, Msx1, Gjb4, Gm20696, Prickle4, Arhgap28, Hsph1, Nkx2-2, Ankrd13b, Kif1b, Cenpx, Ptrh1, Top2b, Cdk17, Vezf1, Plekhg6, Strbp, Kcnk6,
Jmjd4, Elmo2, Fam124a, Eif3a, Slc30a7, Llgl1, Frem1, Ubap1, Saxo2, Itprip, Fam221a, Mon1b, Gm17604, Prmt6, Fgfr1op2, Trip13, Sos2, Hoxb9, Kdm7a, Angptl1, Ddx10, Or9g4, Tomm5, Sh3rf2, B930094E09Rik,
Lsm2, Abcb10, Usp53, Pdzd7, Mesd, Plcb4, Sulf1, Ctsd, Vmp1, Hars1, Abca6, Slc26a9, Rfx2, Ipo11, Hip1, Cpsf2, Plekha1, Gpr146, Myl6, Keap1, Eny2, Cbln3, Gimd1, Gm21992, Rab12,
Enc1, Snx11, Pcsk4, Senp5, Cep76, Cgrrf1, Acot8, Thtpa, Gabpb1, Aftph, Hspb2, Syna, AI182371, Rfx8, Cyp2c54, Pomk, Lrrc24, Iqgap3, Map3k8, Eftud2, Col12a1, Ifi27l2b, Itga2, Traf3ip3, Pum2,
Myo10, Eci2, Cldnd1, Rnf103, Dock5, Nfkbiz, Plekhg2, Arnt, Spata33, Xrcc4, Spout1, Cadm2, Hsbp1, Mapkap1, Polr1c, Erap1, Mmgt2, Bcl7a, Ing2, Zfr, Stard13, Rapgef3, Jtb, Phykpl, Rrbp1,
Cwc27, Usp10, Mettl15, H2ax, Pdik1l, Frmd5, Tox4, Cfap298, Flcn, Lin9, Hexa, Eml5, Mtmr12, Clpp, Psmg3, Txnip, Tmem59, Ldb1, Kras, Adcyap1, Snap23, Or5d37, Orm3, Colgalt2, Srrd,
Tfam, Tcaf3, Commd10, Rusc2, Ceacam18, G6pc3, Jmjd8, Tiam1, Tdrd6, Las1l, Plk1, Pls1, Zfp580, Abhd18, Tmem35b, Atg4b, Slc39a10, Zfp316, Rnf166, Nfu1, Tab1, Ooep, Slc37a1, Lrg1, Btbd3,
C9, Nlrc4, Tmem253, Ccdc198, Mapkapk5, B3gnt8, Mbnl1, Arhgap11a, Oacyl, Plcb1, Chrm3, Celsr2, N4bp2l1, Ggt1, Serinc5, Selenok, Abca14, Tmod3, Vsig2, Ep400, Trpm2, Methig1, Serpinc1, Armc10, Rnf152,
Hcfc1r1, Rbm25, Nhp2, Faap100, Odad4, Ogg1, H2-Q10, Imp4, Tbc1d12, Taf13, Tmem220, Ugt2b36, Lrpap1, Susd2, Noc2l, Jun, Tmcc1, Rsu1, Nnt, Ndc1, Supt7l, Snx7, Zscan26, Abhd14b, Tmem175,
Ppp4r3a, Aldh3b1, Zbtb39, Ubr4, Inip, Ssr4, Ifi47, Dnaja4, Asap2, Uba52, Rnf220, Pcmt1, Alg11, Rbbp8, Thbs3, Dmac2, Gnptab, Mras, Gulo, Scrn3, Creb1, Nr6a1, Gtpbp4, Smpdl3b, Elavl2,
Cyp1a1, Cnot8, Psd3, Oas1g, Zdhhc6, Mdm4, Mad2l1bp, Cdkl1, P4hb, Clca3a1, Sco2, Zfp560, Togaram2, Zfp703, Pfdn2, Slc9b1, Ngly1, Polr2a, Anapc11, Wnt5a, Lgals3, Tfcp2l1, Ric1, Homez, Dync1i2,
Pip5k1b, Fmnl3, Dpysl5, Orc3, Ddx19b, 5730596B20Rik, Cyp2c29, Kcnip2, Rsl24d1, Adar, Smyd3, Npc1, Gabarap, Kctd1, Tbx3, Dhx29, Rmc1, Mgll, Ndufa11, Upk1a, Ate1, Fblim1, Otud3, Zfp612, Gngt2,
Gtf2a2, Amz2, Rpa3, Acer3, Napa, Etv5, Notch4, Tor1b, Entpd2, Med17, Cox17, Rbbp6, Ddx46, Ndufb5, Actb, Zfp51, Slc25a28, Npas2, Tnfrsf1b, Teddm2, Rab6a, Sftpb, Rhobtb1, Pum1, Cdkl5,
Eif2a, Cbx4, Bbs2, Cbarp, Rab5a, Synrg, Pld3, Tmem243, Slc72a1, Nsa2, Ptbp3, Acat3, Pi4ka, Sp3, Pgs1, Ccdc163, Cxcl1, Csad, Il1r2, Sorl1, Fxyd4, Zfp174, Inhba, Fzd5, Pdss1,
Syt8, Wipi2, Ces2h, B4galt5, Map2k3, Ifit3, Map2k7, Dennd1a, Slc13a2, Creb3l1, Cnot9, Sowahb, Srm, Zc3h14, Gm10491, Pik3cg, Smg6, Rbm4b, Pitx2, BC029722, Fastkd2, Ddx41, Pafah2, Rab2b, Zfp62,
Pcif1, Map7, Uspl1, Fyttd1, Amotl1, 2310034G01Rik, Cd1d1, Scaf8, Adnp2, Dlg1, Wdtc1, Sigmar1, Tc2n, Slc25a1, Cyp2c68, Sdc4, Ltbp1, Myo1d, Cilk1, Glt28d2, Zcrb1, Upb1, Mrpl35, Slc12a6, Selenom,
Rnf20, Rpl22, D8Ertd738e, Arhgap19, Sack1h, Nup205, Lpin2, Pkp4, Arid3b, Ints10, Dpy19l4, Snx15, Pttg1ip, Marchf9, Sarnp, Hpn, Trabd, Ptch1, Aff1, Fabp1, Nop58, Fbxo46, Actl6a, Plcd4, Hpdl,
Prkar2a, Irf9, Cx3cl1, Gtf2h4, Ppp1r1b, Mrps26, Snrnp40, Mfsd11, Prdm9, Magi2, Spats2l, Tm9sf4, Gm20834, Cdo1, Ptpn11, Myom3, Men1, Prss8, Zrsr2, Dop1a, Elob, Lnpep, 4930553M12Rik, L3mbtl3, Skp2,
Litaf, Jkamp, Itln1, Oxr1, Scaf4, Filip1, Cog8, Gstp2, Or8u8, S100a4, Prc1, Grpel1, Baiap2l1, Snx4, Slc35a3, Itih1, Taok3, Atxn7l2, Rdh12, Pfkfb4, Gys2, Filip1l, Foxk2, Spc24, Phf7,
Atpsckmt, Zc2hc1a, Vmn2r16, Scx, Ckmt1, Trpc3, Parva, Cep120, Mtnd6, Vash2, Dnajc10, Bivm, Abl2, S100g, Lpcat2, Slc38a7, Tnrc18, Edil3, Dhx57, Neil1, Elovl1, Igkv4-70, Serp1, Rgma, Polb,
Exoc2, Osgin2, Btf3, Pwwp2a, Smtnl2, Uros, Ctif, Tbc1d2b, Smc2, Spag17, Gm11939, Cdx2, Ptpn14, Pes1, Wdr62, Pigr, A530016L24Rik, Msl3l2, Naa60, Slc38a12, Aldh1a7, Reg4, Arhgap23, Ift80, Pex1,
Lpin1, Mgme1, Sdccag8, Nanos2, Rbm12, Baz2b, Ssr2, Hspb8, 4921524L21Rik, Gpbp1l1, Inca1, Zfhx4, Adgrf3, Hspd1, Erbb4, Aire, Ube2h, Abhd17b, Gm10801, Plekhf1, Gtf3a, Ublcp1, Ppp1r3f, Pgk1, Trp53rka,
Zfp558, Ints2, Wdr5b, H4c1, Ctnna3, Micu3, Med30, Bcl2l15, B430218F22Rik, Qtrt1, Zfp874b, Poldip3, Sp4, Tdrd7, Mdga1, Trpm5, Echdc1, Gpr3, Tomm22, Hnrnpll, B230307C23Rik, Mia3, Elf2, Rtf2, Tubgcp2,
Rnf25, Cdk4, Pfn2, Myl6b, Mrps22, Lrrc26, Neurod4, Exosc8, Cdc40, Taok1, C4bp, Dcph1, Nup155, 1810024B03Rik, Pheta1, Disp1, Slc9a8, Rras, Dhcr7, Rpl31, Ap1m1, Slx4ip, Stoml1, Tgfb3, Srsf10,
Prdm6, Vamp4, Pon1, Commd1, Or52b4, Pnn, Akip1, Ddx51, Col23a1, Arid5a, Stmn1, Asgr2, Chit1, Cdca7l, Dact3, Dbnl, Clock, Phldb2, Phkg2, Slc30a3, Mthfd2, Cep55, Kremen1, Uty, Axin1,
Ranbp2, Cep104, Zbtb7c, Slc17a1, Ola1, Gbp7, Vmn1r4, Sh3bp5l, Gm5941, Fam120b, Hsp90b1, Otub2, Rhoc, Nedd8, Ebag9, Mov10, Zc3h12c, Nlrp6, Idua, Mtif3, Rictor, Cd302, Bace2, Rpl35, Apoc2,
Apoa1, Gm49948, Dennd3, Dock9, A630095N17Rik, Gpatch4, Tpsg1, Nlrp12, Ttn, Gkn3, Susd4, P4ha1, Gstm1, Eva1a, Bambi, Tuft1, Armh4, Cfap299, Lcmt2, Vhl, Tfpt, Sult2b1, Rbm43, Rlf, Xrcc5,
Arsg, Fbxw11, Gbp5, Prpf40a, Sclt1, Gm11172, Stc2, Mrpl41, Rbak, Sned1, Mrps5, Gpr107, Tesmin, Hmgn5, Lypd1, Fosb, Gtse1, Wdr25, Hoxd4, Zdhhc21, Trappc13, Ugt3a1, Snapc4, Spns1, D130052B06Rik,
Lig4, Ppp2r3a, Slc25a51, Ppdpf, Plcg1, Ift46, Mtln, Dync2i1, Ap3s1, Uroc1, Mrps2, Zzef1, Tle6, Aig1, Tmem116, Rhbdd2, Smdt1, Polr2m, Mrpl18, Arrb2, Hilpda, Clint1, Itpr1, Fgb, Rgs8,
Igf2r, Meis1, Hk1, Cldn14, Gpr75, Rnasek, Tomm40l, Fam171a1, Ankrd17, Prss23, Misp3, Cptp, Nsmce1, Taf9, Tyw5, Vps33a, Abcb6, Cxcl5, Muc2, 4933408J17Rik, Chmp4c, Mgat2, Polr3c, Coq10b, Ss18l2,
Syde2, Ccdc62, Gm10382, Fsbp, Hsd17b11, Scamp5, Vsig4, Acd, Polr3d, Gatd3a, Mzf1, Gm10384, Serac1, Crybg1, Kdm6a, Pold3, Gltd3, Guca2b, Gtpbp1, Tpd52l2, Sat1, Rcor3, Atxn1, Nxt2, Mrpl37,
Cxadr, Fxr2, Rfc1, Oxsr1, Serpinb5, Inpp5k, Mast2, 6430550D23Rik, Rbm41, Arl14, Mettl16, Stom, Atp13a5, Serpinb10, Elovl7, Nop2, Leng8, Rhbdd3, Ces1d, Dct, Trmt1, Timm10b, Coq2, Zfp346, Synj1,
Slc2a3, Cxxc5, Selenow, Prickle1, Usp14, Dars1, Dstyk, Foxa3, Lypd8l, Pdlim5, Apoa2, Dpp4, Adamts5, Ralgapb, Gna11, Zpr1, Fsip1, A130057D12Rik, Edar, Defb36, Kdm2b, Psma2, Srsf4, Mafg, Cwf19l1,
Fcf1, Lgalsl, Tmem65, Atmin, Syne2, Htr4, Polrmt, Gck, Yipf3, Txndc5, Ddrgk1, Scaf11, Slc35f4, Vps11, Eif3m, Mapre2, A2m, Ttc8, Zfp65, Anks1, Ggt6, Smchd1, Cracr2b, Foxn3, Srrm2,
Gle1, Cxcl16, Cstf3, Rorc, Calr, Tnpo1, Tepsin, Acbd5, Aifm1, Uts2b, Gm28042, Diaph2, Abcc5, B4gat1, Ndufb4, Net1, Eif5a, Rap1gds1, Dolpp1, Osbpl10, Mak16, Dnaaf2, Dnajc3, Accs, Stam,
Degs1, Saxo6, Banp, Ptpn12, Atp8b1, Large1, Ect2, Cimip3, Ppp1r11, Serinc4, Faf2, Slc1a1, Dnajc28, Masp1, Clns1a, Prps1, Ccdc6, Rspry1, Pwp1, Anxa7, Sik1, Cwc22, Rala, Ccl25, Ubxn6,
Asxl1, Morn1, Lmf2, Slc10a2, Gjb3, Phf14, Bcl9l, Cnih4, 9230109A22Rik, Aldh5a1, Rabep2, Emc3, Med15, Cdk5rap3, Fastkd1, Mns1, Smok2a, Bcl2l14, Ap4m1, Rpl8, Pgd, Mkks, Cdc27, Gucy2c, Gpsm1,
Senp7, Itsn1, Rfxap, Ascl1, Commd5, Mapk1ip1l, Kat14, B3glct, Hfm1, Mapk8, Slc15a2, Mob1b, Rnf169, Tef, Duoxa2, Rgl1, Slc9a3, Maco1, Srcap, Abca4, Cfap57, Myof, St7, Mapt, Fut8,
Uox, Mysm1, Nipsnap2, Prepl, Trp53inp2, Bok, Emc1, Zscan29, Frat1, Cul4b, Avpi1, Ralgds, Ppp2r5b, Ltbp2, Mtx1, Qdpr, F13b, Mtch1, Krtap9-21, Rtca, Zfp148, Tedc1, Ddx56, Zfp738, Tpst2,
Cfap44, E2f2, Gnptg, Hexim1, Mbl1, Arfgef3, Zmym3, Map9, Slc35f6, Zfp438, Nufip2, Srd5a3, Trmo, Spdya, Zfp68, Pdcd6ip, Ahsg, Hoxa9, Magt1, Nrp1, Ccnd2, Atp6v0a2, Huwe1, Zfp839, Lrrc58,
Canx, Cox7a1, Cpt1c, Prkd3, Aaas, Fam24a, Med31, Rpl13a, Cnot1, Enkur, Lysmd1, Smox, Pbx3, Cyp2c70, 1810062G17Rik, Parp16, Ccdc116, Gatd1, Hic2, Traf6, Pmm2, Zfp788, Efcab8, Entr1, Hgd,
St3gal2, Tlr1, Adgrf1, Zbtb11, C2cd3, Atg3, Ip6k2, Sntb2, 4931422A03Rik, Ctdnep1, Arhgap42, Tlx3, Upp2, Esr1, Zranb1, Kctd17, Tiparp, Smc6, Serf1, Arl6ip6, Scd1, Haus6, Gzme, Ccnk, Dap,
Prpf18, Kbtbd6, Foxj3, C4b, Pycr2, Cdc42ep3, Rnf6, Psma4, Slc9d1, Nolc1, Gtpbp8, Gpcpd1, Zfp790, Epb41l4b, Shisal1, Agap1, Ifit2, Sptbn2, Htra1, Trip12, Exoc4, Ilk, St8sia3, Rnf148, Slc7a6,
Ddx23, Shpk, Triqk, Sema6a, Slc35e1, Ltb, Myo6, Sik2, Nr2f6, Klhl20, Cbx7, Coa7, Bmp2, Angel2, Tmem87a, Rtcb, Ppm1k, Dagla, Arfgap3, Slpi, S100a11, Erp29, Serpinb6a, Atp10d, Plekhg5,
Mfap1a, Scfd2, Sema3b, Prkag2, Ccl6, Crcp, Ip6k1, Psmd2, Erg28, Nupr1, Cd164l2, Pik3c2g, Stra6, Slc7a4, Ccdc122, Slc35g1, Api5, Adam17, Nrros, Ccdc92, Lrch4, Polg, Zfp867, Zfp707, Txn2,
Col16a1, Dnttip2, Proca1, Ehhadh, Setd5, Ptpn9, P2ry4, Prmt7, Fundc2, Nnmt, Acss1, Ttc7, Zfyve27, Or8b101, Ctnnb1, Mtco2, Acacb, Trmt13, Smyd2, Zc3h11a, Dyrk1b, Ccnl1, Gm42688, Dnm2, Kat7,
Acvr1, Ythdf2, Tsc22d4, Krit1, Ubqln1, Snrnp35, Zdhhc24, Hras, Fhad1, Prss32, Tpgs1, Wdr24, Mcm2, Ube2j2, Slc39a9, Tjp1, Ctns, Rrp1b, Acaa2, Adrb2, Mknk2, Src, Kdsr, Fgfr3, Gm12185,
Parp2, 4930523C07Rik, Cma1, Tgm1, Celf6, Cnbd2, Mkrn3, Glb1l, Impdh1, Ergic3, Bricd5, Use1, Jmjd6, Atp6v0e, Zbtb34, Fndc3b, Ralgapa2, Pex6, Atxn3, Armc1, Mfsd2b, Rbms1, Slitrk6, Timp4, Ivd,
Vkorc1, Usp8, Pmpca, Clhc1, Tssk5, Coq4, Epm2a, Prkcd, Asic5, Fubp1, Tpd52, Ttc14, Ppp4r2, Shld2, Axin2, Otud7b, Mt-Cyb, Isy1, Plk5, Alpl, Ptcd1, Bud13, Ric8b, Clasp1, Iffo2,
Cmip, Bckdk, Dcp1b, Gm38303, Atp5f1a, Sult1b1, Gins3, Mier1, Senp2, Gpr19, Lrig1, Map3k1, Ankrd40, Fam174c, Mrps16, Usp42, Emp1, Dclk2, Vamp8, Ptdss2, Dnajc19, Krtap31-2, Tmx3, Mep1b, Limch1,
Ctdspl, Grep1, Ckap2, Usp54, Atf6, Eif2ak4, Eif1b, Pard6g, Flna, Mrfap1, Mzt1, Corin, Arfrp1, Lrrfip2, Trnp1, Wdr12, Osbpl6, Zfp91, Dhx37, Rpl7, Zbtb10, Zfp324, Evi5l, Lce6a, Josd1,
Serpinb6b, Cop1, Shprh, Ccdc66, Actr1b, Acnat2, Calm3, Ncf1, Hexb, Borcs6, Rbl2, Dag1, Efna5, Pklr, Sfxn1, Sgtb, Pnrc1, Mier3, Snx6, Akap13, Dnajc9, Rgcc, Sfxn5, Dnaaf5, Lekr1,
Pdcd6, Pan3, Abtb1, Mepce, Ndufs1, Atad5, Havcr1, 2010315B03Rik, Arhgef16, Nkapd1, Krt84, Gm11146, Cenpl, Esyt3, Msrb2, Taf4, Leo1, Taf6, Gnb5, Prr14l, Prpf39, Atp5f1b, As3mt, Lsmem1, Igkv1-122,
Atp6v1c1, Fam110c, Unc13a, Exosc4, Pi4k2a, Mup11, Gm5617, Pabir1, Ndor1, Ppp1cc, Tm2d1, Ctsa, Bag3, Albfm1, Pik3ip1, Sin3b, Dbi, Ramacl, Cndp2, Mib1, Gmds, Maip1, Cldn8, Utp11, 2700049A03Rik,
Arrdc1, Gdf15, Mplkip, Gm11175, Slc16a6, Lrrc8a, Fbxo24, Cep295, Cbr1, Atp4a, Vars1, Selenbp2, Myrf, Hmcn1, Dnai1, Zscan21, Bicd1, Prr13, Pum3, Usp19, Eif5b, Ulk1, Drg1, Cttn, Ktn1,
Ubqln4, Erp27, Ppwd1, Xylt2, St6galnac3, Asns, Nmrk1, Tmem86a, Btf3l4, Kdg4, Dtymk, Orai1, Atosb, Phf13, Ttll10, Rabl2, Grpel2, Prxl2b, Rab34, Rps5, Tnk2, Cdk19, Synm, Rbp1, Tmc6,
Foxj1, Fam90a1b, Hmgn3, Vwa2, Anxa10, Dennd2a, Nol6, Gemin2, Brd4, Kmt5b, Pla2g4e, Mettl4, Tln1, Stx3, Tnfsf4, Cpb2, Tmem43, Gm21981, Tubb2a, Itgb7, Bbof1, Fam72a, Phgr1, Fam169b, Zfp974,
Wrap53, Capn5, Ppp4r4, Antxr2, Aspscr1, Smg7, Kyat3, Tsen15, Retsat, Uqcc6, Odr4, Wfdc3, Mfap1b, Aifm3, Mink1, Fap, H2bc14, Ints1, Bmp1, Mynn, Fbxl19, Pde8a, Gabbr2, Tcaf2, Wdr7,
Mctp2, Cdan1, Ncoa4, Dlat, Stard5, Agr2, Pramel21, Cog3, Urad, Xpo6, Slc5a1, Adamts1, Ddit4l, Ppp5c, Bcas3, Ift122, Decr1, Utp20, Fyb1, Dhx33, Krtap17-1, Pprc1, Cyren, Gm11992, Phf3,
Cstf1, Ticrr, Jup, Uxs1, A930033H14Rik, Cfap54, Spsb4, Cuedc2, Slc37a4, Arid4a, Stxbp6, Otx1, Rad21, E2f5, Sdad1, Sgk1, Zfp708, Zfp526, Eif1ad, Gm15446, Rad23b, Acot9, 2410002F23Rik, Rgl2, Capza2,
Mrps6, Rsad2, Chic2, 4930524J08Rik, Araf, AI854703, Ube2e3, Atad2b, Rbp7, Mcoln1, Ap1g2, Bfar, Atp2b2, Purg, Ggh, Gm16253, Pfkfb3, Txnl4b, Gtpbp2, Otud4, Cth, Ubxn8, Nisch, Cxxc4, Neurl2,
Prr12, Cep78, Supt5, Nudt1, Cyp2d40, Supt20, Usp31, Cacnb1, Ppa2, Pdhx, Ppp1r2, Slc23a4, Rdh5, Unc119, Ndufa2, Ndufaf5, Pdcl, Ccdc90b, Nop56, Rnf113a2, H2-DMa, Mtarc2, Hivep2, Cyp2d26, Helq,
Pradc1, Acrv1, Ncapg2, Fundc1, Alg14, Ergic1, Pdlim4, Mpped2, Cdon, Mrpl32, Ephx1, Sult2a8, Ankrd42, Zfp266, Peak1, Lce1i, 4933427D14Rik, Gstm5, Prmt5, Rpe65, Nans, Rnf227, Dstn, Washc3, Tbxas1,
Josd2, Cpne3, Usf3, Snx5, Polr2h, Manf, Tbc1d10a, Poglut3, Carhsp1, Ell3, Yju2, Ces2a, Brca1, Ppm1f, Thoc6, Rnf24, Gc, Pef1, Ppp2ca, Arid1a, Fem1a, Psenen, Phax, Clpx, Cfb,
Lrig2, Aunip, Aqr, Zfp652, 4930563M21Rik, Spata45, Ufl1, Ripk4, Crybg2, Sdc1, Pde6d, Sympk, Apip, Vcp, Muc13, Dffa, Cyp20a1, Vps37d, Zfp451, Pex16, Slco2a1, Abcd3, Grk5, Eif2b5, Atm,
Dhx36, Chd2, Crybg3, Spsb2, Slco1a1, Tpra1, Mia, Mob2, Atp13a2, Retreg2, Qser1, Zfp81, Mif4gd, Fam120a, Plekhm3, Nomo1, Dnaaf19, Phf10, Unkl, Hnf4a, Dusp12, Btbd8, Golga4, Tmem115, Thnsl1,
Pard3b, Plod3, Smu1, Rab25, Irag1, Abhd12, Rap2a, Syncrip, S100a16, Fzd7, Luzp1, Crygs, Vps33b, A830005F24Rik, Ubl3, Mecr, Stard6, Gfm2, Taldo1, Foxp4, H2-D1, Atxn2, Ddit4, Nop16, Zbtb8os,
Six1, Mrps27, Lasp1, Ythdc1, Clybl, Gm28778, Snx18, Prpf6, Creb3l3, Tm7sf3, Prkcz, Arl14ep, Scn1a, Atrnl1, Xpot, Mbp, Sult2a4, Eno1, Cyb5a, Adk, Abcg2, Mien1, Sec14l2, Bbs1, Mtnd1,
Decr2, Hspa1a, Pkdcc, Arhgap24, Ptrhd1, Trabd2b, Eif2s3x, Psmb9, Tll1, Zbtb22, Ubl7, H2ac10, Sorbs1, Nr1d2, Enox2, Eml4, Aatf, Ssmem1, Tnc, Rnf183, Mxra7, Trim36, Pfkl, Tbl1xr1, Acy3,
Coq5, Plekhg3, Ppp1r3e, Or2t44, Tom1l2, Utp18, Rptor, Mosmo, Arih2, Mark3, Zranb3, Parp12, Akr1c6, Fkbp4, Spef2, Fetub, Natd1, Ireb2, Ipp, Lonp1, Pdzph1, Rbck1, Mccc2, Psmd3, Ddx25,
Inpp5e, Fhl2, Il17c, Hdac10, Tssk6, Zfp277, F11r, Kiaa1522, Glb1, Slc16a9, Zfp414, Ttll13, Stat5b, Itpkb, Or5a3, Lsr, Nup88, Dcaf17, Cops7b, Smc4, Gzmf, D17H6S53E, Sftpc, Pnliprp1, Pold4,
Ablim1, Rnf14, Tmem147, Nt5dc3, Pjvk, Kbtbd11, AW554918, Camk1, Elk3, Lrr1, Uso1, Nabp1, Gabpb2, Satb2, Gm29394, Aldh1a1, Pcgf5, Atp2a2, Igfbp4, Gm20521, Dhrs1, Tex30, Cep89, Lrrc36, Smim3,
Fbxl13, Kif23, Impa2, Erp44, Gspt1, Raly, Nuak2, Ndufv1, Ciao2a, Slc35e2, Epas1, Fam3d, P3h1, Ank, Nsfl1c, Frmd6, Nfatc2, Fxr1, Cys1, Fanci, Ndufa12, Rfxank, Cyp2s1, Ltv1, Scyl3,
Flt1, Mbnl2, Ccdc107, Smurf2, Trim23, Pik3r4, Cep170b, Eef1akmt3, Blnk, Optc, Cldn18, Xpo1, Atp6v1g2, Pear1, Ankrd24, Rac3, Insig1, Rab6b, Lix1, Klra2, Gm10643, Zim1, Uqcrb, Cdk16, Chordc1,
Ss18l1, Tmem123, Rpl22l1, Gcdh, Prss41, Vps18, Tmsb4x, H2-T23, Ppp2r5a, Bms1, Tbc1d22b, Hmgcll1, Hcls1, Mcmbp, Sult1d1, Ephb3, Maml3, Pdia5, Capstert, Minpp1, Ier2, Tceanc2, Aldoa, Med28, Nipal1,
Dicer1, Srf, Cps1, Rps6kb1, Aprt, Lyz2, Atf1, Hpgd, Nme1, Zscan10, Stxbp1, Ggct, Wnk2, Klhl13, Arl16, Farsa, Rnf145, Apobec1, Socs2, Wdr38, Zfp938, Gbp10, Man2c1, Nes, Med6,
Dlgap2, Rrm1, Eif4g1, Flnc, Srgap2, H2-Q4, Mis18a, Fam168b, Asnsd1, Dlk2, Ca7, Il7, Proz, Gstz1, Pabpc1, Adam22, Tagln2, Rnaseh2a, Tmem80, L3mbtl2, Mastl, Ino80, Clec12a, Arhgef1, Synpo,
Map3k20, Met, Mup7, Fimp1, Tpt1, Wipf2, Dyrk3, Gdi2, Brd2, Ssbp1, Sap30, Nfil3, Pah, Haus3, Limk1, Ppfibp1, Plrg1, Pmaip1, Prpf38b, Lemd2, Tnfrsf1a, Urod, Lmln, Clec2g, Ndufb9,
Egfl7, Tmem64, Adgrl3, Rad50, Prdx3, Mat2b, Hic1, Fndc4, Fbxw5, Ptprm, Gstm6, Rrp1, Cdh20, Kynu, Hmces, Ddc, Auh, Trappc2, Mrps9, Cyb5d1, Bcar3, Spp2, Eeig2, Antkmt, Pick1,
Lrrc75a, Tcf12, Tcp11l1, Mutyh, Lrrc61, H2-M10.5, Sord, Anapc7, Taf12, Mtg1, Rilp, Dnmt3l, Anxa8, Ptprk, Ubox5, Zcchc13, Crppa, Fchsd1, Naa50, Mad1l1, Phf11, Tial1, Ifngr1, Acmsd, Xrn2,
Ano3, Mup10, Wapl, H2ac21, Gamt, Ndufa7, Cox14, Plpp3, Tgif2, Edc3, Pcsk9, Slx1b, Batf2, Maob, Bcl3, Cyp4a32, Ap3m1, Smim13, P3h2, Mrm3, Cntnap2, Tifa, Dmtf1, Alpi, Ssrp1,
Gramd1c, Mettl6, Odad2, Slc40a1, Shoc2, Igfbp6, Agpat3, Kiz, B2m, Ces2e, Noc4l, Cox6b2, Dhx9, Ralgapa1, Ccsap, Asb11, Wdr90, Bora, Mppe1, Cabcoco1, Ppp1r16a, Tmem131l, Card14, Rhno1, Brd7,
Slc25a3, Ivl, Agbl3, Birc6, Zmynd8, Gps2, Hipk4, Airim, Rps17, Mlkl, Clca1, Castor2, Erlec1, Wasf2, 4930408O17Rik, Smarcd1, Pdcd1lg2, Tuba1c, Cfhr1, Helb, Mrps17, Cpne5, Calu, Tmem139, Soat2,
Zranb2, Cyp2e1, Heg1, Zfp882, Tmem69, Cdk6, Tnni1, Cox5a, Abca3, Snx31, Sox6, Rnf41, Champ1, Gm21738, Tmem210, Tmem40, Bdnf, Plac8, Usp6nl, Hs2st1, Atp5mj, Aph1a, Cdc42se1, Lratd2, Cnih1,
Stmnd1, Metap1d, Krtap1-5, Cdh2, Epm2aip1, Zfp36l1, Fam193b, Utp6, Serhl, Leng9, Camk2d, Trmt61a, Adcy10, Bhlhe41, Tbl1x, Dlx2, Zfp597, Fosl2, Ugt2b1, Rpl30, Phf12, Ankle2, Tmem260, Ifnar1, Snx2,
Gata4, Ctps1, Bola3, Kcnu1, Nmnat1, Prkcg, Irf2bp2, Fzd2, Trim46, Homer2, Ankrd2, Ska2, Mrrf, Tbc1d16, Adam9, Atp1a1, Zfp326, Iqch, Slc17a9, Sfmbt2, Lias, Tdp1, Crebrf, Bcl2l11, Doc2b,
Tbc1d22a, Snn, Wdr43, Rnf39, Slc4a1ap, Rnf185, Arhgap5, Dennd6b, Paics, Dennd2c, Fkbp10, Gm10941, Npl, Tgfbr2, Cert1, Gm21974, Spaar, Cdc123, Nrbp1, Mtdh, Dhx38, Sema6b, Cfh, Fbl, Prune1,
Atad2, Ace2, Sh2b1, Prl4a1, Fmr1, Kctd18, Epn3, Wdr75, Fam185a, Mrpl9, Fzr1, Dtd1, Slc11a2, Bhlhe40, Pcsk7, Kalrn, Lpar1, Fndc7, Thoc2, Dmxl1, Rapgef2, Wif1, Fcgrt, Mtg2, Gtpbp3,
Fgfbp1, Farsb, Poln, Tmem63b, Dnajc11, Palb2, Rad1, Wdr74, Nol9, Gmpr, Zfp553, Tmem60, Rbm33, Cimip4, Cyp3a11, Sfxn3, Ctu1, Or4c112, Sh3pxd2a, Hspa9, Rrp9, Med12l, Akt3, Fbxo48, Cox7c,
Ivns1abp, Galnt1, Sgk3, Col18a1, Zfp426, Dapl1, Sppl2a, Tbrg4, Hspa2, Adck2, Thsd4, Plekhh3, Gmppa, Agpat4, Phc2, Zeb1, Cep162, Acy1, Patz1, Sec24d, Tacc3, Sar1b, Zbtb44, Chmp1a, Atp5mc1,
Zer1, Tada3, Nudcd2, Mob3b, Nacc2, Kpna3, Dux, Prkab1, Rassf5, Ipo9, Rab3c, Fahd2a, Rxylt1, Taf10, 2810021J22Rik, Chtf18, Tacc2, Hint3, Anxa11, Lrrc20, Dcakd, Pxylp1, Iqce, Hsp90ab1, Rgs2,
Hepacam2, Csnk1e, Tnpo3, Cpsf1, Them5, Tmem209, Evpl, Nr2c1, Akr1b8, Mdfi, Fads2, Vps28, Mtch2, Ptk2, Sack1b, Taz, Cfap184, Rabif, Ddb1, Ces1e, Cit, Pecam1, Slfn2, Lrguk, Bcl2l12,
Coil, Rcbtb2, Arl6, Nubpl, Cln6, Pla2g6, AY074887, Rock1, Gzmc, Rab11fip3, Adcy9, Triml1, Mfap3, Eif4enif1, Ccdc30, Timm13, Zfp11, Actn4, Epb41l1, Arl6ip1, Ints14, Myo18a, Serpina1b, 2310022A10Rik, Yars2,
Foxp1, Cmtr1, Ubac2, Pfn4, Mtres1, D2hgdh, Osbpl7, Micall2, Ankrd13d, Rnf34, Plp2, Larp4b, St14, Smc1a, Pip4p1, Cd101, Fnbp1, Cited2, Ugt2a3, Soat1, Cotl1, Atp6v0d1, Zpbp2, Ankrd37, Otop3,
Tmtc3, Pnkd, Chsy1, Spaca6, Slc35d2, Sdcbp2, Zfp617, Fam110b, Frmd7, Osbpl1a, Ppp2r2b, Naip5, Amigo3, Vps4b, Top3a, D630011A20Rik, Dnase2b, Ncmap, Zbtb9, Slc39a4, Cnpy1, Ergic2, Ginm1, Fgfrl1, Tcf4,
Isg20, Cyp2c38, Marcksl1, Tmed6, Mettl1, Tecpr1, Kmt5c, Mea1, Coa4, Cyth2, Dnah7b, Gm28036, Adig, Nhsl1, Nudt17, Sec16a, Tmem62, Nrarp, Egln1, Psmd1, Spon2, BC030500, Vrk2, Hcfc2, Pdcd4,
Bend5, Cspg4b, Prdm2, Ercc4, Bzw2, Bzw1, Prr3, Rps8, Mcts1, Cisd1, Unc13b, Pinx1, Fut2, Mex3c, Mbtps2, Gm10762, Itgb3, Crebzf, Arhgap21, Eif4ebp3, Hspbap1, Lin7c, Zfpm1, C1qtnf9, Zbtb45,
Trim65, Nt5c3, Gpr137, Arhgap29, Lmf1, Esco2, Mtif2, Junb, Ankrd13c, Cdc16, Wsb1, Pex26, Ube2k, Cfap20dc, Zfp64, Cers6, Rhof, Grb14, Med13l, Gfpt1, Ttll4, Gpc4, H2-M3, Ecm1, Fgf22,
Kng1, Pdcd10, Zfp760, Slc2a8, Tep1, Lrp1, Vgll4, Senp3, Mfhas1, Sipa1l2, Wnk4, Ncor2, Gfm1, Mical1, Skic8, Dmac1, Dnai3, Mmd, Nr3c2, Grn, Cnot12, Gnaz, Ptprs, Enpp3, Serpina3m,
Zfp418, Cds2, Sertad2, Dclk1, Shisa5, Slc38a8, Nsun2, Ipcef1, Slc2a1, Isg20l2, Wdfy3, Pla2g2c, Fam20c, Uqcr11, Secisbp2l, Rspo4, Rwdd4a, Polr2d, Tprn, Dnaja3, D630039A03Rik, Lrrc1, Cfdp1, Cmbl, P2rx3,
Chtop, Zfp219, Tab3, Anxa3, Bnip2, Heatr6, Agtr1b, Hsd11b1, Cst3, Tssc4, Nrxn3, Bnip3l, Ccdc15, Vma12, Galc, Oas1c, Klrc1, Flot2, Etnppl, Wrn, Zdhhc7, H2-Q2, Asb3, Nectin2, Klhl1,
Ccdc28b, Hmgxb4, Dhrs3, Nudt5, Slco1a4, Krt7, Nhlrc1, Gm15557, Tmem154, Slc13a4, Rab19, Tmem54, Fkbp1a, Tusc3, Xk, Eif6, Snrnp70, Fbxl4, Cacul1, Stk24, Pcnx4, Reep6, Klhdc4, Slc4a2, Dedd2,
Yy1, Pkig, Mpzl2, Rcor1, Cyp17a1, Arhgap31, Ppid, Usp1, Arhgdia, Zc3hav1, Fos, Hus1, Amfr, Pik3c2b, Trib2, Mcm3ap, Tldc2, Myo1c, Slc45a3, Gcc2, Rps21, Hyal1, Cyb5r1, Lrrc59, Rassf7,
Tmem168, Ascl4, Mkln1, Pak2, Lck, Pfkfb2, Prkacb, Vdac1, Foxo6, Cox7a2l, Ten1, Kansl1, Mocs3, Acin1, Ccdc50, Acaa1a, Ccdc97, Hyal2, Hal, Rab3gap2, Ripor2, Mrps14, Ctnnbl1, Disp2, C5ar2,
Vtn, Tmprss11f, Tnfrsf10b, Spata2, Nxpe3, H1f4, Adam23, Sema4g, Nipal3, Ago3, Braf, Dbt, Cyb561d2, Slc35a4, Lrfn4, Reep3, Rpsa, Rfwd3, Hhla1, Arhgap8, Rbmxl1, Psmb8, Smim30, Fbxl5, Rec8,
Plek2, Kazald1, Mtmr3, Dmrta1, Thap12, Smad3, Gpank1, Birc5, Hars2, Sox5, Ninj2, Pcgf2, Sidt2, Mtcl3, Oip5, Ei24, Cd74, Dlg2, Dpysl3, Nsun3, Gsta3, Ostm1, Mix23, Eefsec, Espn,
G3bp1, Scn2a, Rad51, Papss1, Snap25, Hdhd2, Slc22a30, Katnbl1, Zc3hc1, Or51t4, Myct1, Atp5mk, Rnpep, Rsph9, Ovol2, Ccng2, Ttc39c, Slc6a6, Acsl1, A730015C16Rik, Vrk3, Fam47e, Hnrnpr, Cxcl15, Lancl2
